Organism: Homo sapiens
Source: DSigDB
Evidence: PubChem bioassay activity

Targets (2):
- NFE2L2 (NFE2 like bZIP transcription factor 2): Ratio Potency (uM) 24.882 uM; Potency 47.3079 uM
- ALDH1A1 (aldehyde dehydrogenase 1 family member A1): Potency 0.0224 uM

Compound: ACROLEIN
